Sharp syndrome
Homo sapiens, Enrichr library Rare Diseases GeneRIF ARCHS4 Predictions

Set type: genes associated with a disease
Resource: https://www.ncbi.nlm.nih.gov/gene/about-generif

Genes (200):
PLEKHM2, SUN2, RXRA, NUCB1, MGAT1, UPF1, ANXA11, STAT6, EFHD2, ZYX, GRINA, HDAC7, MOGS, TNS2, FAM20C, WDR81, SIGLEC1, CD68, ADGRA2, ISY1-RAB43, PNPLA2, ICAM1, TNFRSF14, MYO9B, CD81,
CD4, IFNGR2, LASP1, TSPAN4, SBNO2, C1S, OAF, C1R, RAB35, RELB, SRC, ENG, TNS3, TRIM25, ARHGEF2, TMEM259, CTDSP1, PLEKHO2, TCIRG1, CLCN7, TNFAIP2, CAPZB, LAMP1, RETSAT, CD248,
PDGFRB, MAN2C1, MMP14, PLXND1, TMBIM1, INF2, CD151, EMILIN1, TGOLN2, DRAM1, ARHGAP31, RNF19B, RRBP1, PPP1R9B, SIRPA, PPARD, RIPK1, EML3, RAB5C, RCN3, SLC12A4, H6PD, AMPD3, DHX58, GAA,
METRNL, TOM1, SECTM1, LRP10, C2, GAK, SERPING1, COL6A1, PSAP, ZSWIM8, TAP1, CTSD, TRAF1, SQOR, TRIP10, FURIN, SLC66A2, CHPF2, SORBS3, C1QC, ARSA, TLN1, RAPGEF1, CHMP4B, DNM2,
NAGLU, ARHGEF11, PRKCD, ZC3H7B, ACSL1, LILRB5, AP5Z1, LILRB2, SEC61A1, TNFRSF1A, OGFR, FBRS, LMF2, PNPLA6, FOSL2, MAPKAPK2, MXRA8, CD14, C1RL, TMEM127, ZC3H12A, GRAMD1A, GSN, ANXA6, PILRA,
CRTAP, NDST1, MAN2B2, MMP19, TPCN1, PPP1R18, MYO1C, PXDC1, TBC1D2B, TAOK2, OSCAR, BOK, TNIP1, SNX33, LRP1, EPAS1, STAB1, CTSZ, LGALS9, COL6A2, GNAI2, MINK1, TICAM1, USF2, EMILIN2,
UNC93B1, PARP10, RRAS, EHD1, MAFK, NBL1, BCL3, ARHGEF10L, NINJ1, IL13RA1, ABCD1, C1QA, SKI, ZDHHC5, TYMP, MXD4, ARAP1, NFKB2, EPHX1, SNX9, PPP1R12C, ALDH2, PFKFB3, LAMB2, EHD2,
VASP, TIMP2, ELL, SPSB1, FCGRT, SEPTIN9, MYH9, CIC, SPHK1, TFE3, SDF4, PLXNB2, CEBPB, GNS, MSC, ANAPC2, HELZ2, SLC15A3, SLC38A10, TGFBR2, SOCS3, PML, MVP, MAN2B1, GRN
